Organism: Rattus norvegicus
Source: Gene Ontology annotations
Aspect: cellular component
Evidence codes: IDA direct assay; IEA electronic annotation; ISO sequence orthology

Genes annotated directly (2):
- Sarm1 (sterile alpha and TIR motif containing 1): is active in, IDA (part of glutamatergic synapse; part of hippocampal formation) PMID:21555464
- Olfm1 (olfactomedin 1): is active in, ISO

Genes annotated directly: located in, IEA (4):
Cyth1 Cyth2 Cyth3 Cyth4

Further genes annotated to more specific terms (35):
Fgf22, Magi2, Stxbp5, C1qc, Ap2s1, Fbxo2, Rims1, Nptx2, Snap91, Phb1, Ppp1r9b, Vwc2, Ctnna2, Dgki, Olfm2, C1qb, Pde10a, Cnksr2, Ap2b1, Tiam1, Rnf10, Scrib, Stxbp1, Crkl, Akap9,
Dnajc6, Snap25, Ap2m1, Nbea, Dgkb, Ctbp1, Tenm2, Picalm, C1qa, Farp1

GO term: extrinsic component of synaptic membrane
The component of the synaptic membrane consisting of gene products and protein complexes that are loosely bound to one of its surfaces, but not integrated into the hydrophobic region.
Identifier: GO:0099243
Parent terms: is a extrinsic component of plasma membrane; part of synaptic membrane
Child terms with annotated genes: extrinsic component of presynaptic membrane (18); extrinsic component of postsynaptic membrane (25)
